Set: Positive Regulation of G1/S Transition of Mitotic Cell Cycle (GO:1900087)
Species: Homo sapiens
Database: Enrichr library GO Biological Process 2026
Set type: genes annotated to a Gene Ontology biological process
Resource: http://www.geneontology.org/

Genes (34):
- ADAM17 (ADAM metallopeptidase domain 17)
- ADAMTS1 (ADAM metallopeptidase with thrombospondin type 1 motif 1)
- AIF1 (allograft inflammatory factor 1)
- AKT1 (AKT serine/threonine kinase 1)
- ANKRD17 (ankyrin repeat domain 17)
- CCND1 (cyclin D1)
- CCND2 (cyclin D2)
- CCND3 (cyclin D3)
- CCNE1 (cyclin E1)
- CCNE2 (cyclin E2)
- CDC6 (cell division cycle 6)
- CDK10 (cyclin dependent kinase 10)
- CPAP (centrosome assembly and centriole elongation protein)
- CPSF3 (cleavage and polyadenylation specific factor 3)
- DDX3X (DEAD-box helicase 3 X-linked)
- EGFR (epidermal growth factor receptor)
- EIF4G1 (eukaryotic translation initiation factor 4 gamma 1)
- FGF10 (fibroblast growth factor 10)
- KMT2E (lysine methyltransferase 2E (inactive))
- LSM10 (LSM10, U7 small nuclear RNA associated)
- LSM11 (LSM11, U7 small nuclear RNA associated)
- MBLAC1 (metallo-beta-lactamase domain containing 1)
- MTBP (MDM2 binding protein)
- PIM1 (Pim-1 proto-oncogene, serine/threonine kinase)
- PLCB1 (phospholipase C beta 1)
- RGCC (regulator of cell cycle)
- RPTOR (regulatory associated protein of MTOR complex 1)
- RRM1 (ribonucleotide reductase catalytic subunit M1)
- RRM2 (ribonucleotide reductase regulatory subunit M2)
- SASS6 (SAS-6 centriolar assembly protein)
- STIL (STIL centriolar assembly protein)
- STOX1 (storkhead box 1)
- TFDP1 (transcription factor Dp-1)
- UBE2E2 (ubiquitin conjugating enzyme E2 E2)
